Organism: Homo sapiens
Source: Comparative Toxicogenomics Database

Marker or mechanism genes (42):
- NDRG1 (N-myc downstream regulated 1): PMID 22972152
- ABCC2 (ATP binding cassette subfamily C member 2): PMID 25275603
- CDK4 (cyclin dependent kinase 4): PMID 29464035
- CCNA2 (cyclin A2): PMID 29464035
- ING1 (inhibitor of growth family member 1): OMIM 275355
- PTEN (phosphatase and tensin homolog): PMID 11801303, 23873848
- CCNA1 (cyclin A1): PMID 23358896, 29464035
- VAMP7 (vesicle associated membrane protein 7): PMID 23358896
- IL1A (interleukin 1 alpha): PMID 27738319
- CLDN1 (claudin 1): PMID 33665778
- CASP8 (caspase 8): PMID 23358896
- STAT3 (signal transducer and activator of transcription 3): PMID 27064016
- CTNNB1 (catenin beta 1): PMID 34019859
- TNFRSF10B (TNF receptor superfamily member 10b): OMIM 275355
- CCNE2 (cyclin E2): PMID 29464035
- MGMT (O-6-methylguanine-DNA methyltransferase): PMID 24991542
- YAP1 (Yes1 associated transcriptional regulator): PMID 20729916
- HOXD11 (homeobox D11): PMID 22227861
- CCNE1 (cyclin E1): PMID 29464035
- NSDHL (NAD(P) dependent 3-beta-hydroxysteroid dehydrogenase NSDHL): PMID 23125191
- IL1RAP (interleukin 1 receptor accessory protein): PMID 27738319
- IGF1 (insulin like growth factor 1): PMID 30594912
- IRS1 (insulin receptor substrate 1): PMID 30594912
- NAMPT (nicotinamide phosphoribosyltransferase): PMID 28501332
- HOXA5 (homeobox A5): PMID 22227861
- ATP7B (ATPase copper transporting beta): PMID 12509969
- CCND1 (cyclin D1): PMID 26909611, 29464035
- CCNB1 (cyclin B1): PMID 29464035
- SOD2 (superoxide dismutase 2): PMID 20618948
- ABCB1 (ATP binding cassette subfamily B member 1): PMID 25275603
- TP53 (tumor protein p53): PMID 25086664, 30594912
- HOXD10 (homeobox D10): PMID 22227861
- CDKN2A (cyclin dependent kinase inhibitor 2A): PMID 24991542, 26192916, 26909611
- CDK2 (cyclin dependent kinase 2): PMID 29464035
- CDK6 (cyclin dependent kinase 6): PMID 29464035
- PIK3CA (phosphatidylinositol-4,5-bisphosphate 3-kinase catalytic subunit alpha): PMID 23873848
- MIR222 (microRNA 222): PMID 19487542
- ABCG2 (ATP binding cassette subfamily G member 2 (JR blood group)): PMID 25275603
- ABCC1 (ATP binding cassette subfamily C member 1 (ABCC1 blood group)): PMID 25275603
- PTGS2 (prostaglandin-endoperoxide synthase 2): PMID 12969226
- WEE1 (WEE1 G2 checkpoint kinase): PMID 25125259
- AKT1 (AKT serine/threonine kinase 1): PMID 23873848

Therapeutic target genes (2):
- KISS1 (KiSS-1 metastasis suppressor): PMID 21383688
- IFNL3 (interferon lambda 3): PMID 21304406

Disease: Squamous Cell Carcinoma of Head and Neck
Identifier: MESH:D000077195
